Perilla alcohol
Homo sapiens, DSigDB

Evidence: ChEMBL activity

Targets (1):
- ALOX15 (arachidonate 15-lipoxygenase): Potency 12589.3 nM
